# lipoteichoic

Organism: Homo sapiens
Source: Harmonizome dataset GeneRIF Biological Term Annotations
Set type: biological term
Association: gene-biological term associations from literature-supported statements describing functions of genes
Measurement: association by literature curation

Genes (27):
- ADAM10 (ADAM metallopeptidase domain 10)
- AKT1 (AKT serine/threonine kinase 1)
- CAMP (cathelicidin antimicrobial peptide)
- CCL2 (C-C motif chemokine ligand 2)
- CCR5 (C-C motif chemokine receptor 5)
- CD14 (CD14 molecule)
- CXCL8 (C-X-C motif chemokine ligand 8)
- CXCR4 (C-X-C motif chemokine receptor 4)
- GSN (gelsolin)
- HBEGF (heparin binding EGF like growth factor)
- HMGB1 (high mobility group box 1)
- IL10 (interleukin 10)
- IL12B (interleukin 12B)
- MAPK1 (mitogen-activated protein kinase 1)
- MAPK3 (mitogen-activated protein kinase 3)
- MYD88 (MYD88 innate immune signal transduction adaptor)
- NDUFA2 (NADH:ubiquinone oxidoreductase subunit A2)
- NFE2L2 (NFE2 like bZIP transcription factor 2)
- PIK3CA (phosphatidylinositol-4,5-bisphosphate 3-kinase catalytic subunit alpha)
- PLA2G4B (phospholipase A2 group IVB)
- PTAFR (platelet activating factor receptor)
- PTGS2 (prostaglandin-endoperoxide synthase 2)
- RAC1 (Rac family small GTPase 1)
- SFTPA1 (surfactant protein A1)
- SRC (SRC proto-oncogene, non-receptor tyrosine kinase)
- TLR2 (toll like receptor 2)
- TLR6 (toll like receptor 6)
